Transcription factor: LHX4 (LIM homeobox 4)
Species: Homo sapiens
Database: ChEA3 tissue library, prostate
Content: genes co-expressed with the factor in samples of this tissue

Co-expressed genes (300):
DNM3, GPR52, ACSM6, FTLP6, RIMKLBP2, RP11-536L3.4, ZNF101P2, B3GALT2, RP11-345I18.4, ARL4AP1, RP4-597J3.1, RP11-157K17.5, RP11-568G11.4, FTH1P25, SLC25A39P1, SWT1, CCNJP2, RP11-333E13.4, RP11-147I3.1, SETP10, FABP7P1, RCOR3, FCGR2C, CFL1P1, OR14A2,
OR13G1, RP11-474D14.2, RP11-211A18.1, OR3D1P, RC3H1, CLDN19, AC024067.1, OR6F1, FCF1P7, CTD-2010I16.1, OCLM, CHCHD4P5, RP11-420K10.1, RP4-809F4.1, OR1C1, OR14A16, DYDC2, RP11-456P18.2, AC073657.1, KLRC1, RP11-646I6.3, DUXAP7, RP11-332O19.2, ZNF33BP1, BTBD18,
RP11-397P13.6, RP11-384B12.3, CTD-2381F24.1, RP11-849H4.2, HMGN2P19, RP11-380G5.3, NBPF2P, RPL21P23, SYT2, RP11-397P13.7, RP11-430C7.2, RP11-631M21.7, RP11-544M22.3, RP1-206D15.5, NDUFAF4P4, SLC18A1, XXBAC-B562F10.11, PDE6C, DDX10P1, RPS2P45, RP11-382D8.3, HNRNPA3P9, RP11-677N16.1, LAMTOR5P1, AL353662.1,
RP11-296O14.2, PPIAL4E, INSL4, RP11-8L18.2, PDSS1P1, RP11-255B23.1, HNRNPRP1, FAM204BP, AL645728.1, EIF4A1P8, LRRN2, HNRNPA1P76, SF3A3P1, RP11-351O1.3, RP11-317F20.2, NEBL, NDUFA3P2, MROH9, MDM4, CACYBPP1, INSYN2A, GCSAML, RP11-183E9.2, CTB-1144G6.5, SSX13P,
TSNAX-DISC1, RP11-21M7.2, RP11-378J18.6, YY1P1, CTD-3236F5.1, ASH1L, FMO6P, RP5-1092L12.2, PRELID1P3, NUDT13, RP11-494K3.2, RP11-452J6.2, RPL23AP23, NLRP3, HNRNPA1P59, EIF4A2P2, AP000857.2, RPL35AP23, LRRC18, CCDC83, AK3P5, KCNJ9, FAM163A, RP11-697H9.5, TPM3P7,
NRBF2P5, RP11-349G13.1, FFAR4, POU2F1, NDUFA8P1, RP11-484D2.3, GS1-115G20.2, TARBP1, RP11-551G24.2, RP11-162G10.1, RP11-549L6.2, OR10V3P, RP11-258C19.4, AC004824.1, AC004824.2, SDHCP2, RP11-208P4.1, PPP1R1AP1, IGHVII-23-1, YPEL5P2, RP11-175B9.2, RNASEL, RP4-791K14.2, ZBTB37, MYSM1,
CYCSP4, RP11-797J4.1, RP11-453N18.1, RP11-137L10.5, RP11-452K12.6, EDEM3, TRIM66, PHB1P9, RP4-635A23.3, CCDC7, SHLD2P2, DNAH14, GLYATL1B, RP11-301M17.2, CYCSP34, RPL39P26, POGZ, AC019097.7, KATNBL1P2, AC018463.4, RPL12P31, RP11-365D23.4, ANGPTL1, HMGB1P7, MTND3P22,
RP11-29H23.7, OR11L1, CEP350, RPL23AP22, TVP23A, RP11-472I20.6, RABGAP1L, LDHAL6FP, PFN1P2, SSX5, MARCKSL1P1, RP1-145M24.1, ATP6V1G1P4, ANGEL2, USP9YP3, DCAF8, RP11-91P24.3, ESRRG, CACNB2, NUTF2P5, COX6CP15, SDCBPP1, RP11-345I18.1, SLAMF6, AGBL2,
RP11-293G6__B.8, RNF169, RP11-438N5.4, CCDC148, OR6L2P, OR52I1, DRC8, RP3-499B10.3, RP11-119F7.3, RP11-343H5.4, RP11-551L14.4, RBM17P4, RP11-241I20.1, NUTM2HP, OR52M1, RP1-102G20.4, RP11-241F15.3, CASP16P, RP11-517P14.7, EBAG9P1, TRPM1, TTLL7, NBPF9, ZNF487, NOS1AP,
RAC1P7, RP1-308E4.1, CYCSP28, METTL15P1, VDAC1P4, RP1-102G20.2, RP11-557J10.3, RBBP4P1, BMS1P1, IFIT1B, OR5P1P, OR51C4P, RP11-167N4.4, OR51N1P, RP11-6B6.3, OR51T1, OR14K1, RP11-259F16.3, NOTCH2NLA, RP11-713H12.2, CD84, FAM186A, MTCO2P12, RPS12P20, RP11-142C4.5,
AP000662.9, OR51F2, AC090804.1, OR51G1, RP4-635A23.4, TPM3P1, RP11-386I23.1, ADH4, OR5B21, APOBEC4, CDCA4P4, PPIAP19, FLRT1, TPTE2P2, CLEC4M, OR51H2P, RP11-34E5.4, RP11-568K15.1, RD3, EIF4A1P11, IGKV1OR10-1, USP6NL, RP11-326C3.16, RP11-707G14.8, SCYL3,
RP11-46A10.8, TBC1D12, CIBAR1P2, OR51H1, RP11-477L16.2, BANF1P3, RP11-504P24.3, ARGFXP2, RPL5P30, OR51B2, CDC42P1, RP11-526K21.2, TRDMT1, CTD-2325K12.1, AP000705.8, AL353898.1, DNAJC24, LINC00328-2P, AKT3, SBF2, PNPLA5, MTATP8P1, OR5P4P, RP11-568G11.5, RP11-504G3.4
